Stiff-Person syndrome
Xenopus laevis, Alliance of Genome Resources disease annotations

A movement disease that is of unknown etiology characterized by progressive rigidity.

Identifier: DOID:13366
Synonyms: congenital stiff-man syndrome; congenital stiff-person syndrome; familial startle disease; hereditary hyperekplexia; Moersch Woltmann Syndrome; SPS
Parent terms: is a hyperekplexia; is a syndrome; is a spinal cord disease; is a autoimmune disease of the nervous system; is a movement disease
Evidence codes: IEA electronic annotation

Associated genes (1):
- hsd17b4.L (hydroxysteroid (17-beta) dehydrogenase 4 L homeolog): implicated via orthology, IEA based on HSD17B4 (Hsa)
